Organism: Mus musculus
Source: Mouse Genome Informatics, Mammalian Phenotype annotations of single-gene genotypes

Genes whose perturbation gives this phenotype (2):
- Cd44 (CD44 antigen): Cd44<tm1Mak>/Cd44<tm1Mak> PMID:11342603
- Havcr2 (hepatitis A virus cellular receptor 2): Havcr2<tm1Bmed>/Havcr2<tm1Bmed> PMID:22875804

Phenotype: decreased activation-induced cell death of T cells
decreased frequency of the type of T cell apoptosis that occurs towards the end of the expansion phase following the initial activation of mature T cells by antigen and is triggered by T cell receptor stimulation and signals transmitted via various surface-expressed members of the TNF receptor family such as Fas ligand, Fas, and TNF and the p55 and p75 TNF receptors
Identifier: MP:0010677
Synonyms: decreased activated T cell apoptosis; decreased activation-induced cell death of T lymphocytes; decreased activation-induced cell death of T-cells; decreased activation-induced cell death of T-lymphocytes; reduced activated T cell apoptosis; reduced activation-induced cell death of T cells
Parent terms: is a decreased apoptosis; is a abnormal activation-induced cell death of T cells
